GO term: glycosylceramide flippase activity
Species: Saccharomyces cerevisiae S288C
Database: Gene Ontology annotations
Description: Catalysis of the movement of glycosylceramide from the exoplasmic to the cytosolic leaflet of a membrane, using energy from the hydrolysis of ATP. Glycosylceramides are ceramides containing a functional group derived from a sugar.
Identifier: GO:0140351
Synonyms: glycoceramide flippase activity; glycosylceramide flippase activity (exoplasmic to cytosolic leaflet)
Parent terms: is a sphingolipid intramembrane carrier activity; is a flippase activity
Aspect: molecular function
Evidence codes: IDA direct assay; IEA electronic annotation; IMP mutant phenotype

Genes annotated directly (2):
- DNF1 (aminophospholipid-translocating P4-type ATPase DNF1): enables, IMP (part of ceramide translocation; occurs in plasma membrane; has input glycosylceramide) PMID:33060204; IDA PMID:33320091; IEA
- DNF2 (aminophospholipid-translocating P4-type ATPase DNF2): enables, IMP (part of ceramide translocation; occurs in plasma membrane; has input glycosylceramide) PMID:33060204; IDA PMID:33320091; IEA
